Subiculum, dorsal part, molecular layer
Mus musculus, Enrichr library Allen Brain Atlas

Set type: genes expressed above or below the brain average in a brain structure
Resource: http://www.brain-map.org/

Up-regulated or higher (301):
Aasdh, Abi1, Acot13, Alox12b, Anxa11, Arhgap12, Arid1b, Arl15, Auts2, B4galt4, Banf2, Barx1, Bcl11b, Bcl6, Bhlhe40, Bms1, Bnipl, Btg1, C17ORF89, C1ORF106, C1qb, C21ORF91, C2cd4c, Ca12, Cacna1h,
Cacng8, Camta2, Carmil1, Cblb, Cbr4, Cc2d1b, Ccbe1, Ccdc12, Ccdc85a, Cdc42se2, Cdh20, Cdh9, Cdk12, Cfp, Chl1, Chrd, Clcn1, Cldn23, Clock, Clu, Cnih2, Cnksr2, Crim1, Crlf1, CYP2F1,
Cys1, Dab1, Dapk1, Dars1, Dcaf1, Dgkg, Dhx33, Dlg3, Doc2b, Dock10, Dscaml1, Dsp, Dtwd1, Dusp4, Dync2i1, Eapp, Echdc2, Edem2, Eif3l, Eif4e3, Elfn1, Elp1, Elp2, Eml3, Epha4,
Epha6, Epha7, Ephx2, Ern1, Ern2, Exoc6b, Fam114a2, Fam167a, Fbxo41, Fcrl1, Fen1, Ferry3, Fezf2, Fibcd1, Fn1, Fras1, Fyb2, Fyco1, Fyn, Gabra2, Gabra5, Gal3st2, Gale, Galnt17, Gba2,
Gfer, Glis3, Gmppa, Gng10, Gpc4, Gpd2, Gpr161, Grin2a, Gtf2h5, Gtf3a, Hebp1, HIST1H2BO, Hmbox1, Hsd11b2, Htr4, Hunk, Il1r1, Il1rap, Ints6, Ippk, Iqgap2, Jph1, Kbtbd7, Elk1, Kcnj6,
Kctd13, KIAA1244, Klf13, Kpna4, Kptn, Lct, Lingo2, Lipk, Lratd1, Lratd2, Lrp4, Lrrtm4, Lxn, Lyst, Mad1l1, Mageb5, Man1a, Map3k4, Mapk3, Matn2, Mbd5, Mcm6, Mindy3, Mipol1, Mmd2,
Mrpl1, Mrps34, Mrps9, Mrtfa, Mtmr1, Mtmr3, Myadm, Mylip, Ncoa1, Ndst3, Ndst4, Net1, Neurod6, Nhsl1, Nmt1, Nr3c2, Nrp1, Nsun7, Nt5dc3, Nts, Nup58, Nup93, Or10j5, Id3, Or1n2,
Orc1, Osbpl6, Pabpc5, Parvg, Pccb, Pcdh20, Pcgf6, Pcsk5, Pde4dip, Pdlim1, Pef1, Phc2, Phf7, Pip5k1b, Pkp2, Plekha2, Pole4, Ppfia2, Ppp1r13b, Prdm5, Prox1, Ptpru, Pus7l, Rab11fip2, Rab8b,
Rack1, Ralgapa1, Ralgapa2, Ramp1, Rapgef5, Rasal2, Rasl10a, Rgs14, Rlf, Rnase11, Rnf19a, Rnf4, Rpl22, Rps10, Rps15a, Rps25, Rpusd3, Rras2, Rsf1, Rtp1, Rxfp1, Safb2, Scrg1, Sec11a, Sec23ip,
Setd4, Sf3b1, Sfswap, Sh3bp5, Sh3gl1, Shisa6, Shprh, Sipa1l3, Siral2, Ski, Slamf1, Slc25a47, Slc4a7, Slc9a2, Slit3, Smarca5, Smarcad1, Smarcd2, Smoc2, Snrnp200, Snrnp40, Sntb2, Snx11, Snx25, Sorbs1,
Spg21, Spink8, Sstr4, St18, St6galnac3, St7, Stac, Stt3b, Stx6, Stxbp6, Syce2, Syt14, Syt7, Tanc1, Tcf4, Tdo2, Tgfb2, Thpo, Tiam1, Tle1, Tle3, Tmcc1, Tmeff1, Tmem200a, Tmem232,
Tnfrsf25, Tnrc6c, Tollip, Tor2a, Traip, Trdmt1, Triap1, Trib2, Trim65, Trpc4, Trpc6, Ube2e2, Unc5c, Ust, Vps13c, Vwa3b, Wdr26, Zbtb16, Zbtb20, Zcchc7, Zdhhc23, Zfp260, Zfpm2, Zhx1, ZNF189,
Zranb3

Down-regulated or lower (300):
Abhd4, Acacb, Adam28, Prg3, Akr1b10, Akr1d1, Aldh16a1, Aldh1a3, Alkbh1, Alpk2, Alppl2, Ankrd2, Anxa5, Arhgap36, Arhgdig, Arhgef40, Arvcf, Atoh1, B3gnt7, B3gnt8, Baiap3, Bbox1, Bcl2, Birc5, Blvra,
Bmp10, Btn1a1, C15ORF26, C16ORF54, C17ORF74, C19ORF24, C1qtnf3, C20ORF141, C2ORF61, C9ORF116, Cacna2d2, Cacng4, Cacng5, Calb2, Card9, Carhsp1, Cast, Cbln4, Ccdc54, Ccdc81, Ccl11, Cd200r1, Cd320, Cd96, Cdc42bpg,
Cdc6, Cdr2, Chst10, Cib2, Clcc1, Clcn5, Cmtm7, Cnga4, Col15a1, Col24a1, Col9a1, Crisp2, Crtap, Cux2, Cyp39a1, Dck, Ddr1, Ddx60, Dennd2c, Deptor, Dhrs13, Dip2a, Dmbt1, Dnajc1, Drc10,
Ears2, Ece2, Edem1, Eef1d, Efna5, Elmo1, Elp3, Emcn, Eno4, Enox2, Epha8, Ephb1, Epo, Ercc8, Ermap, FAM127C, Fam149a, Fam20c, Fggy, Fhdc1, Fhod3, Fmnl3, Fosl1, Foxa1, Foxj1,
Frmpd2, G6pdx, Gabrq, Gal, Galnt1, Galr1, Gipc2, Gja8, Gkap1, Gng11, Gnmt, Got1l1, Gpr153, Gpx5, Grb10, Grhl2, Gria4, Gtf2ird1, Gtf3c5, Ngb, Hacd4, Haus4, Heatr6, Hes7, Hjurp,
Hoxb6, Hpcal1, Hs6st2, Hsf4, Ido1, Ifit1, Ifit1bl2, Il22ra1, Impa2, Insig1, Insl5, Insl6, Iqcf1, Isoc1, Itga10, Itga2b, Itgb4, Kcnj13, KIAA0930, Kif5a, Krcc1, Krt26, Krtcap3, Lgals8, LGALS9B,
Lgr5, Lhfpl3, Lhx5, Lims1, Lrrc27, Ltbp3, Maob, Map2k3, Mapk6, Masp2, Mcm4, Mest, Mettl21a, Mgat5, MGC50722, Micall2, Minar1, Mmp15, Mob3b, Morc4, Msln, mt-Nd3, Musk, Mvk, Mycbpap,
Myh14, Myo10, Napepld, NAT6, Nat8, Ncapg, Ndufaf1, Negr1, Nhs, Nme5, Myc, Nubp2, Nucb1, Olig3, P2ry14, Padi4, Palb2, Pag1, Pappa2, Pcdha7, Pde4b, Pde6b, Pdp2, Peg10, Penk,
Phospho2, Phox2a, Pla2g4a, Plaat1, Plbd1, Plk3, Plpp4, Podxl2, Pold2, Pou2af3, Ppef2, Prdm6, Prdx4, Prr5, Ptchd1, Pts, Rasa4, Rassf2, Rec8, Resp18, Rfxank, Rhbdf2, Rhebl1, Rhog, Rinl,
Riok1, Rnd1, Rnf144a, Rpp30, Rrad, Sardh, Sc5d, Scn10a, Scpep1, Scrib, Sdcbp2, Sema4g, Serp1, Sesn3, Sfrp2, Spp1, Sgsm1, Sh2b2, Sh2d1b1, Slbp, Slc12a3, Slc18a2, Slc25a24, Slc4a2, Slc6a11,
Lat2, Snx8, Spata18, Spmap2, Spryd4, Sspo, Sv2c, Sync, Sytl5, Tapbp, Tas2r146-ps1, TAS2R40, TAS2R60, Tbck, Tbxas1, Polk, Tfap2d, Tfpi, Timp1, Tlx2, Tmem121, Tmem147, Tmem163, Tmem53, Tmub1,
Tnip3, Traf5, Trex1, Trpm1, Tspan32, Ttc39a, Ttll9, Txndc5, Ufsp1, UGT2B28, Unc5cl, Upk3b, Vat1l, Vegfb, Vwa5b2, Wdr6, Wnt16, Yars2, Zcchc12, Zdhhc19, Zdhhc22, Zfp467, Zfp503, Zfp521, Zfp618
